Organism: Homo sapiens
Source: ChEA3 tissue library, circulatory
Content: genes co-expressed with the factor in samples of this tissue

Co-expressed genes (300):
ATF4, BRAP, POLR3C, RP11-55J15.2, ENDOU, NLRP9, SLC8A2, SMTNL1, OR7E115P, MC5R, SNAPC1, SRMS, GPATCH1, NEURL3, CMPK2, MIA-RAB4B, TEKT1, SQSTM1, RSAD2, TDRD7, CDC42EP1, RMC1, YRDC, RRH, RRN3,
RP11-1277A3.2, AMH, ATP2B3, RIGI, IFIT5, OASL, IFIT3, FBXO39, IFIT1, MX1, MAJIN, ACR, USP18, DDX31, DCLRE1CP1, FAM194C, HSPA9, NHLH1, LY6G6C, GJB5, ZNF296, ISG15, CEACAM20, RP4-641G12.3, REM2,
HERC6, DASS-161H22.6, PNPT1, FCF1P2, SMIM23, RNF114, HELZ2, IFI6, ETV7, GAL3ST1, EPSTI1, FUT7, IFIH1, RP11-476C8.2, EPHA8, CMTR1, CLDN6, OR2K2, SP6, DDN, SLC10A5, SUPV3L1, DHX37, LRRC59, NOP14,
IFNA20P, USP36, PLAC8L1, HSD17B3, ATE1OSP, SLC25A28, ALKBH1, SP110, RTP4, GTPBP4, ZNFX1, RPS20P23, SHLD3, OAS3, TRIM14, RP11-2C24.5, TRPM1, HERC5, ZRSR2P1, NXF5, GJB4, RP11-694I15.7, GPN2, OAS2, OGFR,
PALB2, UNC5CL, PATL1, AIMP2, TWNK, NOL10, HSD3B2, ARL14, ERN1, VWA3A, PES1, ALG2, NSUN2, GNG3, ABCB11, IRF7, MX2, GMEB2, XPO5, SAMD9, RP1-102E24.6, AJUBA, RP11-113K21.3, TFB2M, KRT10-AS1,
ADPRS, RNF133, CDV3, STX1A, UNC93B1, OR7E26P, DDX60L, IFITM1, SLC5A11, CTRB2, UTP14A, ZNF416, RASSF1, MATN1, OAS1, GUCA1B, PRSS3P4, GDF15, MIPEPP3, MAIP1, UTP25, SLC3A2, LLNLR-304A6.2, TSR1, FAM216A,
IFIT2, DNAJC11, SLC35G2, SHFL, PNO1, AIRIM, CTRB1, NPBWR1, FNDC8, LY6E, TRIT1, BNIP5, RP11-108F13.2, RP11-195E2.1, HLA-DOB, CLASRP, AOC2, TIGD4, WDR45B, RP11-1319K7.1, RP11-195E2.2, PYY, SLC6A13, ZKSCAN2, PDCD2L,
TMIE, TECTA, ANKLE2, CHMP5, ZNF222, TRMT61A, SLC15A3, DDX60, PPP1R15A, SEC23B, FAF2, AC016831.6, BTC, KCTD5, PRDM10, RSPH4A, EPHA2, FOSL1, SH2D4B, WDR75, LRIT3, RP9, STX18, RAD21L1, GNAT1,
SART1, PTBP1, DKC1, DTX3L, KARS1, RP5-1055C14.6, SPATS2L, PISD, FAM86B1, PRDM4, SART3, RRP12, IFNA22P, RSL1D1, C18ORF21, CORO7-PAM16, OR10J3, SLC12A7, CYP1A1, AC068134.10, OVGP1, BHLHA15, OSBP, NOL7, DGCR8,
MTHFD1L, RNF148, AP3D1, BNIP3P11, HPX, RP11-88I21.1, MROH8, LHX3, DHX58, CD274, RP11-1348G14.6, PPAN-P2RY11, PARP12, ZNF777, IPPK, SURF6, DRICH1, CEBPG, FAM24B, DUSP12, TARS1, ARTN, TLK2, RP11-453E17.3, GH1,
ZNF256, SUPT6H, CANX, RIOK3, ATP6V1G2-DDX39B, RELB, POLDIP2, NUB1, NOXRED1, C7orf25, CFAP144P1, ATXN1L, SERINC4, AC079325.5, SEC11C, PRR22, NLGN3, RP11-6L6.2, PHC2, CAMSAP1, RP11-112L18.1, NOP2, PRR35, ARPC5L, AATF,
PWP1, RP11-466G12.3, NDUFA5P8, VPS37C, COPS3, SUPT5H, OR52K3P, BNIP1, RFPL3S, PIP5K1A, YTHDF2, SENP3-EIF4A1, EBNA1BP2, EIF4A1, MTCH1, UBE2J2, MRPS35, FBXO6, PDSS1, PRSS51, N4BP1, CCZ1B, CEP104, FOXA3, DNAJB12

Transcription factor: KCMF1 (potassium channel modulatory factor 1)
